N-acetylneuraminate lyase activity
Danio rerio, Gene Ontology annotations

Catalysis of the reaction: N-acetylneuraminate = N-acetyl-D-mannosamine + pyruvate.

Identifier: GO:0008747
Parent terms: is a oxo-acid-lyase activity
Aspect: molecular function
Evidence codes: IBA biological aspect of ancestor; IEA electronic annotation; ISS sequence or structural similarity

Genes annotated directly (1):
- npl (N-acetylneuraminate pyruvate lyase (dihydrodipicolinate synthase)): enables, IEA; ISS; IBA
